Amycolatopsis sp. MI481-42F4: curated Gene Ontology annotations
Source: UniProt-GOA
Evidence codes: EXP inferred from experiment

extracellular region (cellular component, GO:0005576)
- P0C912 (Amythiamicin A/B): located in, EXP PMID:8040071
